# GPCRs Class B Secretin-like

Organism: Mus musculus
Source: miEAA, miRPathDB WikiPathways mature

microRNAs (3):
- mmu-miR-466o-5p
- mmu-miR-466b-5p
- mmu-miR-466c-5p
